Organism: Homo sapiens
Source: TargetScan Human 7.2
Method: predicted from conserved seed matches in 3' UTRs; 8mer sites are usually the strongest, then 7mer-m8 and 7mer-A1

Predicted targets whose best site is 7mer-a1 (83):
- ABHD4 (abhydrolase domain containing 4, N-acyl phospholipase B)
- AGO1 (argonaute RISC component 1)
- ARHGEF39 (Rho guanine nucleotide exchange factor 39)
- ATP5MF-PTCD1 (ATP5MF-PTCD1 readthrough)
- ATP8B2 (ATPase phospholipid transporting 8B2)
- BAIAP2L1 (BAR/IMD domain containing adaptor protein 2 like 1)
- BCL2L13 (BCL2 like 13)
- CCNQ (cyclin Q)
- CCNT1 (cyclin T1)
- CLEC10A (C-type lectin domain containing 10A)
- COL22A1 (collagen type XXII alpha 1 chain)
- CSNK1A1 (casein kinase 1 alpha 1)
- CSRNP1 (cysteine and serine rich nuclear protein 1)
- DCPS (decapping enzyme, scavenger)
- DGCR8 (DGCR8 microprocessor complex subunit)
- DYRK3 (dual specificity tyrosine phosphorylation regulated kinase 3)
- EIF4B (eukaryotic translation initiation factor 4B)
- EPB41L1 (erythrocyte membrane protein band 4.1 like 1)
- FGF5 (fibroblast growth factor 5)
- FKBP5 (FKBP prolyl isomerase 5)
- FRMPD4 (FERM and PDZ domain containing 4)
- GGCX (gamma-glutamyl carboxylase)
- GRIN2B (glutamate ionotropic receptor NMDA type subunit 2B)
- HMOX2 (heme oxygenase 2)
- HPS3 (HPS3 biogenesis of lysosomal organelles complex 2 subunit 1)
- HSPB6 (heat shock protein family B (small) member 6)
- IL11 (interleukin 11)
- INTS3 (integrator complex subunit 3)
- IPO9 (importin 9)
- KCNB1 (potassium voltage-gated channel subfamily B member 1)
- KCNN3 (potassium calcium-activated channel subfamily N member 3)
- KIAA1614 (KIAA1614)
- KLF7 (KLF transcription factor 7)
- KREMEN2 (kringle containing transmembrane protein 2)
- M6PR (mannose-6-phosphate receptor, cation dependent)
- MAP2K1 (mitogen-activated protein kinase kinase 1)
- MOCS1 (molybdenum cofactor synthesis 1)
- MYH9 (myosin heavy chain 9)
- NPSR1 (neuropeptide S receptor 1)
- NPTXR (neuronal pentraxin receptor)
- NXF1 (nuclear RNA export factor 1)
- NXN (nucleoredoxin)
- PCDH1 (protocadherin 1)
- PCF11 (PCF11 cleavage and polyadenylation factor subunit)
- PDE1B (phosphodiesterase 1B)
- PDGFC (platelet derived growth factor C)
- PEA15 (proliferation and apoptosis adaptor protein 15)
- PGF (placental growth factor)
- PHACTR4 (phosphatase and actin regulator 4)
- POLR1E (RNA polymerase I subunit E)
- PRKACA (protein kinase cAMP-activated catalytic subunit alpha)
- PTCD1 (pentatricopeptide repeat domain 1)
- R3HDM4 (R3H domain containing 4)
- RAD23A (RAD23 nucleotide excision repair protein A)
- RASL10B (RAS like family 10 member B)
- RCE1 (Ras converting CAAX endopeptidase 1)
- RNF19B (ring finger protein 19B)
- RPL28 (ribosomal protein L28)
- RPS6KL1 (ribosomal protein S6 kinase like 1)
- RRP15 (ribosomal RNA processing 15 homolog)
- SAMD1 (sterile alpha motif domain containing 1)
- SCN1A (sodium voltage-gated channel alpha subunit 1)
- SEL1L (SEL1L adaptor subunit of SYVN1 ubiquitin ligase)
- SEPTIN7 (septin 7)
- SETD7 (SET domain containing 7, histone lysine methyltransferase)
- SHMT1 (serine hydroxymethyltransferase 1)
- SKP1 (S-phase kinase associated protein 1)
- SLC16A10 (solute carrier family 16 member 10)
- SLC7A6 (solute carrier family 7 member 6)
- SMAD2 (SMAD family member 2)
- SORT1 (sortilin 1)
- STX3 (syntaxin 3)
- STX6 (syntaxin 6)
- TBL1X (transducin beta like 1 X-linked)
- TMEM135 (transmembrane protein 135)
- TNRC18 (trinucleotide repeat containing 18)
- TRAF3IP2 (TRAF3 interacting protein 2)
- TRPV2 (transient receptor potential cation channel subfamily V member 2)
- ZBTB3 (zinc finger and BTB domain containing 3)
- ZBTB4 (zinc finger and BTB domain containing 4)
- ZFP69B (ZFP69 zinc finger protein B)
- ZNF24 (zinc finger protein 24)
- ZNF74 (zinc finger protein 74)

Predicted targets whose best site is 7mer-m8 (218):
AARS2, AC012215.1, AC027763.2, ACACB, ACER3, ADAT1, ADD1, ADGRB2, ANGEL1, ANKRD52, AP3S2, APBA1, ARAP1, ARC, ARHGAP19, ARHGAP19-SLIT1, ARPIN-AP3S2, ATF7IP, ATP2A2, ATRN, AURKA, B3GAT1, BCAS3, BCL2L11, CABP7,
CACNA1I, CARM1, CCDC6, CD72, CDK17, CDK6, CFAP263, CHMP7, CHRM1, CLCF1, CLCN5, CLCN6, DBP, DCLRE1B, DDB2, DLG4, DNAH10OS, DUSP16, EIF5, EPOR, ERLIN1, EXOC5, FAM168B, FAM234B, FAM53C,
FARSB, FBXW4, FCHSD1, FGF11, FOS, FOXN4, FRK, FUBP1, FXYD5, FZD5, GDF11, GFPT1, GIT1, GMPPA, GPR137, GPR153, GPR88, GPT2, GUCY1A2, GXYLT2, HAUS5, HCN4, HES7, HHIP, HMGCR,
IFFO2, IGF2BP1, IGFBP5, JADE2, KAT7, KCNJ10, KCNK5, KCTD10, KIAA0087, KIF5A, KLF10, KLHL24, KPNA4, LARP4B, LINC02453, LRCH3, LRP10, LRRC20, LUC7L3, MAFA, MCAT, MDN1, MED22, MED9, MLEC,
MMP15, MSH2, MSI1, MXD1, MYO18A, MYO18B, MYO1A, N4BP3, NABP1, NCDN, NCOR1, NECTIN1, NFAT5, NFATC2IP, NFIB, NFKBIE, NHERF1, NLRC5, NLRP1, NNAT, NOVA2, OTUD7A, OXSR1, PARVA, PDGFRB,
PDS5A, PGGT1B, PHC1, PHF21A, PHF7, PHKA2, PKDCC, PLCG1, PLEKHA6, PLEKHA8, PNPO, POLR3A, POLR3H, PPARGC1B, PPP1R12B, PRIMA1, PXK, QTMAN, RAB3B, RAD51D, RAP1B, RAP2B, RASD2, RBMS1, RHOBTB2,
RIMS4, RND2, RNF11, RNF121, RNF138, RNF24, RNPS1, RPH3AL, RRP8, RWDD1, S1PR2, SCEL, SCN1B, SELENON, SEMA4G, SEMA6C, SGTA, SH3PXD2A, SHB, SHMT2, SLC35F6, SLC6A8, SNCB, SNN, SNTB2,
SNX33, SOCS6, SPRED3, SPTLC2, SRC, SREK1IP1, SSH3, SSTR1, ST3GAL1, STRADB, STX17, TBC1D22B, TCEAL4, TCEANC2, TCTA, TEAD2, TFG, TMEM233, TNFRSF8, TNPO1, TOP1, TP53, TPRG1, TRIM55, TRPM7,
TSNARE1, TSPAN14, TYSND1, UBE2J1, UBFD1, UBOX5, UBTD2, UNC5D, UQCC1, VLDLR, VPS37D, VTI1B, WDR7, WIZ, WT1, YWHAZ, ZNF385D, ZNF473

Predicted targets whose best site is 8mer (196):
PCDH19 FAM167A SLC2A8 SLC8A1 ASB4 RNF220 NEUROD4 BPTF RAB3IL1 CD5 NDST1 MRPL17 HYCC2 PLEKHO1 CFAP69 SH3GL3 CYB5B AP001267.2 DMRTA2 STARD3 FAM149B1 NEMP1 CMTM3 PRMT6 CCNI
TVP23C PRMT2IP BMP2K PRDX6 SLC4A4 SRF LCMT1 KMT2D KLHL3 SYT7 CTDSPL ELP5 GRIN2A RNF222 C12orf76 DERL2 CRTC2 ITGB3 TNFRSF19 TCAP FLNB SYT2 ROBO4 RAB43 TOMM70
LRIG3 HOXD4 TBC1D13 MSC ANKRD10 CACNA1C RGS17 JCHAIN AAR2 DDI2 RNF115 BRPF3 SRPK1 PURB TGFB2 ZBTB2 ZNF335 ADCYAP1R1 FAM227A SHROOM2 SNX1 ADGRB1 TNKS BCL2L2 SLC25A42
IL6 RSBN1L PLPP3 LTBP4 AMOTL2 MAP7D1 PSKH1 TMEM184B FASLG CCDC180 KXD1 ERCC1 TMEM234 ZNF597 CNIH4 GAB2 GNAQ SLC2A12 SMC1A IGFN1 FBXO41 MSRB3 MCTP2 SLC27A1 TSPAN33
PAOX KIF2A PHLDB1 PLAG1 CD47 LOX VTCN1 LMBR1L TMEM245 LSM11 SLC35B1 TRAF6 BBC3 HEYL NXPH3 EDNRA FBXL16 KCNS1 SAMD10 MRPL3 MARCKSL1 TEX261 DNAJC18 IQSEC2 RNF2
AP1B1 REEP3 AVL9 EIF3L RAP1A PLEKHH2 EXT1 C2orf72 SF1 OTUB2 CACNG4 AGO3 POU2F2 RPS14 RSC1A1 ETFBKMT HDAC2 ELOA PRPS2 JAKMIP2 PRR15L PHLPP2 SLCO3A1 ID3 NDUFA7
CDC73 TRABD2B SNX18 NRP2 ENC1 HNRNPA1 PDGFRA ISY1-RAB43 PHLDA3 ADGRF2P BID RAB11FIP1 ARPC4 CBX5 NFIX MRPL45 ENKD1 POLDIP2 CNTNAP2 CNNM1 ZNF445 EFNA4 DCTN2 NCKAP1L ZNF704
AAK1 SNCAIP PIP4K2B ELP6 LRIG2 PANX1 EPHB3 TCF12 PHF20 PER2 TP63 CREBL2 APPL2 PTGIS CCDC97 PAK3 CYB5R1 REPS2 CCT3 PAN2 CACHD1

microRNA family: miR-149-5p
